Organism: Homo sapiens
Source: Gene Ontology annotations
Aspect: biological process
Evidence codes: IDA direct assay; IEA electronic annotation

Genes annotated directly (3):
- NOD1: involved in, IDA (part of defense response to bacterium) PMID:11058605; IDA PMID:12791997; IDA PMID:12796777; IEA
- RIPK2 (receptor interacting serine/threonine kinase 2): involved in, IDA (part of defense response to bacterium) PMID:29452636; IDA PMID:30279485; IEA
- XIAP (X-linked inhibitor of apoptosis): involved in, IDA (part of defense response to bacterium) PMID:29452636

GO term: nucleotide-binding oligomerization domain containing 1 signaling pathway
The series of molecular signals initiated by the binding of a ligand (such as a bacterial peptidoglycan) to a cytoplasmic nucleotide-binding oligomerization domain containing 1 (NOD1) protein receptor, and ending with regulation of a downstream cellular process.
Identifier: GO:0070427
Synonyms: NOD1 signaling pathway; nucleotide-binding oligomerization domain containing 1 signalling pathway
Parent terms: is a nucleotide-binding domain, leucine rich repeat containing receptor signaling pathway
